# pulmonary embolism

Organism: Drosophila melanogaster
Source: Alliance of Genome Resources disease annotations
Evidence codes: IEA electronic annotation

An artery disease characterized by a blockage of the main artery of the lung or one of its branches by a substance that has travelled from elsewhere in the body, e.g. a blood clot.

Associated genes (14):
- CG31832 (uncharacterized protein): marker via orthology, IEA based on Fgb (Rno), Fgg (Rno)
- Bhmt (Betaine-homocysteine S-methyltransferase): implicated via orthology, IEA based on BHMT (Hsa)
- Cyp9f3 (Cytochrome P450 9f3): implicated via orthology, IEA based on Tbxas1 (Rno)
- CG10621 (uncharacterized protein): implicated via orthology, IEA based on BHMT (Hsa)
- Tg (Transglutaminase): implicated via orthology, IEA based on F13A1 (Hsa)
- Cyp9h1 (Cytochrome P450 9h1): implicated via orthology, IEA based on Tbxas1 (Rno)
- Ccn (Ccn): marker via orthology, IEA based on Ccn2 (Rno)
- Cyp9b1 (Cytochrome P450 9b1): implicated via orthology, IEA based on Tbxas1 (Rno)
- Nos (Nitric oxide synthase): marker via orthology, IEA based on Nos3 (Rno)
- raskol (raskol): implicated via orthology, IEA based on DAB2IP (Hsa)
- CG9593 (uncharacterized protein): marker via orthology, IEA based on Fgb (Rno)
- Cyp9b2 (Cytochrome P450 9b2): implicated via orthology, IEA based on Tbxas1 (Rno)
- Cyp9f2 (Cytochrome P450 9f2): implicated via orthology, IEA based on Tbxas1 (Rno)
- Cyp9c1 (Cytochrome P450 9c1): implicated via orthology, IEA based on Tbxas1 (Rno)

Further genes annotated to more specific terms (1):
- Marcal1 (Marcal1)

Identifier: DOID:9477
Synonyms: pulmonary artery embolism; pulmonary embolisms; pulmonary embolus; pulmonary thromboembolism; pulmonary thromboembolisms
Parent terms: is a pulmonary artery disease; is a Embolism
Child terms with annotated genes: Schimke immuno-osseous dysplasia (1)
